# ZNF429 (zinc finger protein 429)

Organism: Homo sapiens
Source: ChEA3 tissue library, endocrine glands
Content: genes co-expressed with the factor in samples of this tissue

Co-expressed genes (300):
SVOP, LMNTD1, VSIG1, CYP2F1, CTC-539A10.7, ZNF347, CCDC40, ANGPT4, ARSG, IDNK, IL12B, LRRC37A9P, CALM2P2, RBM8B, ENPP6, RPL23AP62, RP11-567M21.3, NPAP1P3, PRELID3A, DNMT3L, SHC1P2, HSPD1P11, FHP1, BORCS5, ACSM6,
CCDC158, TPM3P9, ENSAP1, YWHAQP5, SRGAP1, GPR37L1, AXDND1, ACTG1P19, RP11-266L9.1, CXorf58, RPL12P34, HERC2P7, MGAT4EP, RPS3AP1, RP11-123M21.2, RP11-366M4.17, CCL22, RP11-138H8.4, SPO11, RP11-560B16.5, RP13-580B18.2, OR3A1, OR13C3, RPS24P17, OR8B6P,
PCDHB17P, RP11-603B24.1, GARIN1B, PAX3, RP11-1072N2.2, LAMB4, NANOGP1, RP11-295H24.3, GNMT, RP3-514P16.1, HMGA1P3, AC098831.4, HORMAD2, AL928654.7, MTMR8, GABARAPL3, AC108039.1, SLC8A3, OR8B7P, RP11-467L19.8, DUX4L19, TERB1, GFAP, DRGX, SMC1B,
HECW1, CABP4, RPL23AP28, FCRL2, EXOSC6, RP11-65N13.6, PRG4, DDX50P2, AL353898.1, SLC22A3, RP5-1107A17.2, ORC6, GABRP, RP11-23E10.4, DNAJC5G, TCP11, DNAL1, RPS4XP9, HNRNPA3P12, RP11-6B6.3, CTB-159G17.4, DRC7, SYNGR4, GALK2, FHIT,
ZNF461, SELENOWP1, UBTFL9, NPM1P35, AC016712.1, RPS15AP12, FLT3LG, RPS3AP47, RPL36P2, RP11-648O15.1, SUGT1P2, SPATA22, RP11-177B4.1, RANP4, GPM6B, ZNF785, ZNF354C, IL10, BACH2, TRIM16, FAUP2, RP11-129B9.1, NPIPB4, TPI1P1, DNAI7,
RP11-507E23.1, ST13P5, OTOA, RAD51AP2, AL360294.1, DCAF4L2, TUBAP2, RPSAP18, RP11-149F8.3, Z97634.3, UBXN2A, RP3-399J4.2, TBC1D3P2, CYLC2, HAMP, KCNMB1, CHST5, IGSF6, NNAT, RP11-257K9.8, PAGE2B, RPL6P25, RP11-277P12.6, CCR6, BRI3BPP1,
RPS24P13, ZNF786, C15orf40, VIL1, AC008686.1, CICP27, RPS6KL1, LRRC34, ANKLE1, FLG2, RP11-307L3.2, PCDHB5, RP11-146N23.1, AC111200.2, TP73, SALL4, LGI1, MTND2P9, HOXD10, PXDNL, TP63, CLN8, TEN1-CDK3, LRRTM2, LY6G5C,
ANP32BP3, CACNA1A, SLC27A5, BEST2, MIR1915HG, SPEF2, RP1-89D4.1, RPSAP44, SEC11A, APELA, C3orf70, CLCC1, GOLGA8R, RPL5P12, RP11-349N19.2, DBNDD1, DNAJC21, ZDHHC22, TFB1M, TLR3, AP000687.1, THRB, TNNI3K, EIF1AY, ZSCAN23,
SLC25A45, TUBA5P, FAM151B, RPL7P44, CFAP410, OTUD6A, TMEM192, IL40, C19orf67, H2AC1, LYPD4, PYHIN1, GTF2IP13, LA16C-60G3.7, PCDHB18P, RUNX3, ITGA10, LINC03042, GFOD2, PIPOX, ZNF490, RPL31P2, ADAMTS4, RPL26P30, RP11-592N21.1,
AC115617.2, CLLU1, CELF5, ABC7-42418200C9.1, FH, HORMAD1, RLN2, ATP13A5, HTATSF1P1, NTAQ1, TUBGCP5, GPR85, PRAME, KCTD18, LUZP4, ZNF71, MIA2, ARHGAP42P5, TMEM39A, NEURL1, REEP1, TBX6, ANKRD37, FRG1BP, TEN1,
TRMT10C, TAC4, RP11-193E15.4, GTSF1, SMIM7, TCEANC2, RP11-290O12.1, FADS6, CELF4, B4GAT1, STOX2, ZNF578, ALKBH7, RPSAP4, RAD51B, NANOS3, AC008753.3, ADH6, CACNG2, SCN11A, LYRM4, PLAC8, ZNF280C, C14orf39, IARS2P1,
P2RX3, APOC1P1, PRR16, C12orf60, ZBTB3, FAM76A, WBP2NL, AC104389.2, QTRT2, RPL23AP24, IFT88, RP11-290L7.5, DNAAF6, PPM1K, SSR1, RPL23AP35, SLC9B1, SLC6A20, SANBR, MTO1, CSF2RA, DNAI4, PIK3C3, ZNF675, TBCK
